Organism: Homo sapiens
Source: Harmonizome dataset Pathway Commons Protein-Protein Interactions
Set type: interacting protein
Association: protein-protein associations from low-throughput or high-throughput protein-protein interaction data
Measurement: association by data aggregation

Genes (75):
- BIRC2 (baculoviral IAP repeat containing 2)
- BTBD1 (BTB domain containing 1)
- BTBD2 (BTB domain containing 2)
- BTBD9 (BTB domain containing 9)
- CCND1 (cyclin D1)
- CCND3 (cyclin D3)
- CDC34 (cell division cycle 34, ubiquitin conjugating enzyme)
- CDK6 (cyclin dependent kinase 6)
- CDKN1B (cyclin dependent kinase inhibitor 1B)
- CKS1B (CDC28 protein kinase regulatory subunit 1B)
- CLPB (ClpB family mitochondrial disaggregase)
- COPS2 (COP9 signalosome subunit 2)
- COPS3 (COP9 signalosome subunit 3)
- COPS4 (COP9 signalosome subunit 4)
- COPS5 (COP9 signalosome subunit 5)
- COPS6 (COP9 signalosome subunit 6)
- COPS7A (COP9 signalosome subunit 7A)
- COPS7B (COP9 signalosome subunit 7B)
- COPS8 (COP9 signalosome subunit 8)
- COPS9 (COP9 signalosome subunit 9)
- CRBN (cereblon)
- CUL1 (cullin 1)
- CUL2 (cullin 2)
- CUL3 (cullin 3)
- CUL4A (cullin 4A)
- CUL4B (cullin 4B)
- CUL5 (cullin 5)
- DCAF1 (DDB1 and CUL4 associated factor 1)
- DCAF11 (DDB1 and CUL4 associated factor 11)
- DCAF4 (DDB1 and CUL4 associated factor 4)
- DDA1 (DET1 and DDB1 associated 1)
- DDB2 (damage specific DNA binding protein 2)
- DLGAP5 (DLG associated protein 5)
- DTL (denticleless E3 ubiquitin protein ligase adapter)
- ELF4 (E74 like ETS transcription factor 4)
- ELOC (elongin C)
- ERCC8 (ERCC excision repair 8, CSA ubiquitin ligase complex subunit)
- FBXO11 (F-box protein 11)
- FBXO17 (F-box protein 17)
- FBXO22 (F-box protein 22)
- FBXO44 (F-box protein 44)
- FBXW9 (F-box and WD repeat domain containing 9)
- FEM1B (fem-1 homolog B)
- GPS1 (G protein pathway suppressor 1)
- KCTD3 (potassium channel tetramerization domain containing 3)
- KLHL13 (kelch like family member 13)
- KLHL15 (kelch like family member 15)
- KLHL20 (kelch like family member 20)
- KLHL22 (kelch like family member 22)
- KLHL24 (kelch like family member 24)
- KLHL42 (kelch like family member 42)
- KLHL8 (kelch like family member 8)
- KLHL9 (kelch like family member 9)
- LRR1 (leucine rich repeat protein 1)
- LRRC14 (leucine rich repeat containing 14)
- MAGED1 (MAGE family member D1)
- NEDD8 (NEDD8 ubiquitin like modifier)
- NRF1 (nuclear respiratory factor 1)
- PINK1 (PTEN induced kinase 1)
- PRKN (parkin RBR E3 ubiquitin protein ligase)
- PSMF1 (proteasome inhibitor subunit 1)
- RBBP6 (RB binding protein 6, ubiquitin ligase)
- RBX1 (ring-box 1)
- SEC24C (SEC24 homolog C, COPII component)
- SEM1 (SEM1 26S proteasome subunit)
- SHKBP1 (SH3KBP1 binding protein 1)
- SKP1 (S-phase kinase associated protein 1)
- SKP2 (S-phase kinase associated protein 2)
- TOR1AIP2 (torsin 1A interacting protein 2)
- TRAF2 (TNF receptor associated factor 2)
- UBC (ubiquitin C)
- UBE2D2 (ubiquitin conjugating enzyme E2 D2)
- UCHL3 (ubiquitin C-terminal hydrolase L3)
- XPO1 (exportin 1)
- ZYG11B (zyg-11 family member B, cell cycle regulator)

Gene set: FBXO7
F-box protein 7. This gene encodes a member of the F-box protein family which is characterized by an approximately 40 amino acid motif, the F-box. The F-box proteins constitute one of the four subunits of the ubiquitin protein ligase complex called SCFs (SKP1-cullin-F-box), which function in phosphorylation-dependent ubiquitination. The F-box proteins are divided into 3 classes: Fbws containing WD-40 domains, Fbls containing leucine-rich repeats, and Fbxs containing either different protein-protein interaction modules or no recognizable motifs. The protein encoded by this gene belongs to the Fbxs class and it may play a role in regulation of hematopoiesis. Alternatively spliced transcript variants of this gene have been identified with the full-length natures of only some variants being determined. [provided by RefSeq, Jul 2008] (NCBI Entrez Gene Database, 25793)
Link: http://www.ncbi.nlm.nih.gov/gene/25793
